Relations of Homo sapiens TMC8 in curated interaction databases, through Pathway Commons

TMC8 interacts with H1-4 (IntAct/BioGRID) [PMID 30021884]; RIGI (BioGRID) [PMID 32513696]; TNFRSF1A (BioGRID) [PMID 23429285]; TRADD (BioGRID) [PMID 23429285]; TRAF1 (BioGRID) [PMID 24586810]; TRAF2 (BioGRID) [PMID 24586810].